Organism: Homo sapiens
Source: miEAA, miRWalk GO mature

microRNAs (64):
hsa-miR-342-5p, hsa-let-7a-5p, hsa-miR-34a-5p, hsa-miR-93-3p, hsa-miR-93-5p, hsa-miR-25-3p, hsa-miR-222-3p, hsa-miR-1228-3p, hsa-miR-23b-5p, hsa-miR-1260a, hsa-miR-484, hsa-miR-378a-3p, hsa-miR-96-5p, hsa-miR-92b-3p, hsa-miR-324-3p, hsa-miR-19b-3p, hsa-miR-16-5p, hsa-miR-375-3p, hsa-miR-331-3p, hsa-miR-155-5p, hsa-miR-92a-3p, hsa-miR-744-5p, hsa-miR-221-3p, hsa-miR-185-5p, hsa-miR-615-3p,
hsa-miR-21-5p, hsa-miR-24-3p, hsa-miR-941, hsa-miR-197-3p, hsa-miR-1-3p, hsa-miR-151a-3p, hsa-miR-29a-3p, hsa-miR-215-5p, hsa-miR-424-5p, hsa-miR-421, hsa-miR-124-3p, hsa-miR-320a-3p, hsa-miR-151a-5p, hsa-miR-186-5p, hsa-let-7d, hsa-miR-877-3p, hsa-miR-1260b, hsa-miR-423-3p, hsa-miR-106a-5p, hsa-let-7e-5p, hsa-miR-26b-5p, hsa-miR-455-3p, hsa-miR-30b-5p, hsa-miR-193b-3p, hsa-miR-15b-5p,
hsa-let-7g, hsa-miR-125b-5p, hsa-miR-10a-3p, hsa-miR-196a-5p, hsa-miR-1229-3p, hsa-miR-30a-5p, hsa-miR-10b-5p, hsa-miR-20a-5p, hsa-miR-10a-5p, hsa-let-7i, hsa-let-7b-5p, hsa-miR-149-5p, hsa-miR-192-5p, hsa-miR-17-5p

microRNA set: GO0006446 regulation of translational initiation
